Organism: Sulfolobus acidocaldarius DSM 639
Source: iModulonDB, dataset modulome
Method: independent component analysis of an RNA expression compendium
Expression variance explained: 0.45%

Member genes:
- SACI_RS11990: type II toxin-antitoxin system VapC family toxin

iModulon: single_gene_4 iModulon
Category: Uncharacterized
